# protein N-terminal-serine acetyltransferase activity

Organism: Sus scrofa
Source: Gene Ontology annotations
Aspect: molecular function
Evidence codes: IBA biological aspect of ancestor; IEA electronic annotation

Catalysis of the reaction: acetyl-CoA + N-terminal L-seryl-[protein] = CoA + H+ + N-terminal Nalpha-acetyl-L-seryl-[protein].

Genes annotated directly (1):
- NAA40 (N-alpha-acetyltransferase 40, NatD catalytic subunit): enables, IEA; IBA

Identifier: GO:1990189
Synonyms: peptide-serine-alpha-N-acetyltransferase activity
Parent terms: is a protein-N-terminal amino-acid acetyltransferase activity
